# PMC10243819-jciinsight-8-165024-s082.xlsx-signature To Be Reversed-Up Genes

Organism: Homo sapiens
Source: Enrichr library Rummagene signatures
Set type: gene sets mined from supplementary tables of open-access papers
Resource: https://rummagene.com/

Labelled up (106):
ADAM8 ADAMTS14 ADAMTS5 ADAMTS7 ADORA2B ADTRP ALDH1A2 AMPD3 ARHGAP22 ASS1 ATP8B4 AXL BAIAP2 BIRC3 C3 CCL11 CCL13 CCL2 CCL20 CCL5 CCL7 CCL8 CCND1 CD40 CDHR1
CEMIP CFB CGNL1 CH25H CTSC CXCL1 CXCL16 CXCL2 CXCL3 CXCL9 CYRIA DACT2 DPY19L1 DRAM1 ECSCR EGLN3 ENDOD1 ENPP2 FEZ1 FLRT2 GBP1 GBP2 GBP3 GREM2 GSDMD
HIVEP1 HMGA1 HMGA2 HP HPR ICAM1 IL18RAP IL2RG IL33R KALRN KRT19 LRIG1 LRRC15 LRRC32 MMP3 NES NFKBIA NFKBIE NPY1R NTN1 NXN PARP10 PARP14 PCDH19 PDLIM4
PMAIP1 PSMB10 PSMB8 PTGES RAPGEF3 RAPH1 RBP1 RBPJ RHBDF2 RIPK2 RND1 RSAD2 RTP4 S1PR3 SDK1 SEMA3C SEMA4B SLC43A2 SLCO2A1 SP100 TAPBP TLR2 TMEM176A TMEM176B TNFAIP3
TNIP3 TRAF3 TSPAN11 UBE2L6 VEGFC ZBP1

Study: PMC10243819
